TRAPPC6A (Homo sapiens): relations recorded in curated interaction databases

TRAPPC6A interacts with BAG4 (IntAct/BioGRID) [PMID 32296183]; CAD (DIP) [PMID 11805826]; CAVIN2 (IntAct/BioGRID) [PMID 32296183]; CD2BP2 (IntAct/BioGRID) [PMID 32296183]; CRYAB (IntAct/BioGRID) [PMID 25416956]; CTDSP1 (IntAct/BioGRID) [PMID 32296183]; EFS (IntAct/BioGRID/HPRD) [PMID 16189514, 32296183]; EYA2 (IntAct/BioGRID) [PMID 32296183]; FASN (DIP) [PMID 11805826]; FOXN1 (IntAct/BioGRID) [PMID 32296183]; FSBP (BioGRID) [PMID 16189514]; GGA3 (IntAct/BioGRID) [PMID 32296183]; GINS3 (IntAct/BioGRID) [PMID 32296183]; GOLGA6A (IntAct/BioGRID) [PMID 32296183]; GORASP2 (IntAct/BioGRID) [PMID 32296183]; HNF4A (BIND) [PMID 14988562]; HOXA1 (IntAct/BioGRID/HPRD) [PMID 16189514]; HSPB8 (IntAct/BioGRID) [PMID 32296183]; IKZF3 (IntAct/BioGRID) [PMID 25416956, 32296183]; INCA1 (IntAct/BioGRID) [PMID 32296183]; KANK4 (IntAct/BioGRID) [PMID 32296183]; KRTAP13-2 (IntAct/BioGRID) [PMID 32296183]; LHX4 (IntAct/BioGRID) [PMID 32296183]; MYOZ3 (IntAct/BioGRID) [PMID 32296183]; PAX6 (IntAct/BioGRID) [PMID 32296183].
TRAPPC6A interacts with PFDN5 (IntAct/BioGRID) [PMID 32296183]; PRR22 (BioGRID) [PMID 32296183]; RAB3IP (IntAct/BioGRID) [PMID 21273506, 25416956, 32296183]; RAD54B (IntAct/BioGRID/HPRD) [PMID 16189514]; REL (IntAct/BioGRID) [PMID 32296183]; RUSC1 (IntAct/BioGRID) [PMID 32296183]; SCOC (IntAct/BioGRID) [PMID 32296183]; SERTAD3 (IntAct/BioGRID) [PMID 32296183]; SF3B5 (IntAct/BioGRID) [PMID 32296183]; SMUG1 (IntAct/BioGRID) [PMID 32296183]; TAX1BP1 (IntAct/BioGRID) [PMID 32296183]; TEPSIN (IntAct/BioGRID) [PMID 32296183]; TRAPPC1 (IntAct/DIP/BioGRID) [PMID 11805826, 16828797, 28514442, 33961781]; TRAPPC10 (DIP/BioGRID) [PMID 11805826, 21525244]; TRAPPC11 (DIP) [PMID 11805826]; TRAPPC12 (IntAct/DIP/BioGRID) [PMID 11805826, 21525244, 26186194, 28514442, 33961781]; TRAPPC13 (DIP) [PMID 11805826]; TRAPPC2 (IntAct/DIP/BioGRID/HPRD) [PMID 11805826, 18930054, 21525244, 28514442, 33961781]; TRAPPC2B (IntAct/DIP/BioGRID/HPRD) [PMID 11805826, 18930054, 21525244, 28514442, 33961781]; TRAPPC2L (IntAct/BioGRID) [PMID 21525244, 32296183, 33961781]; TRAPPC3 (IntAct/DIP/BioGRID/HPRD) [PMID 11805826, 16189514, 16828797, 18930054, 21525244, 25416956 and 2 more]; TRAPPC3L (BioGRID) [PMID 21525244]; TRAPPC4 (IntAct/DIP) [PMID 11805826, 17110339]; TRAPPC5 (IntAct/BioGRID) [PMID 28514442, 33961781]; TRAPPC6B (IntAct/BioGRID/HPRD) [PMID 18930054, 21525244].
TRAPPC6A interacts with TRAPPC8 (DIP) [PMID 11805826]; TRAPPC9 (HPRD) [PMID 18930054]; TRIM35 (IntAct/BioGRID) [PMID 32296183]; TTC23 (IntAct/BioGRID) [PMID 32296183]; UBAP2 (IntAct/BioGRID) [PMID 32296183]; WTAP (IntAct/BioGRID) [PMID 29507755]; YPEL3 (BioGRID) [PMID 32296183]; ZFP90 (IntAct/BioGRID) [PMID 32296183]; ZMIZ2 (IntAct/BioGRID) [PMID 25416956]; ZNRD2 (IntAct/BioGRID/HPRD) [PMID 16189514].
TRAPPC6A is in a complex with TRAPPC1 (IntAct/CORUM) [PMID 14681455, 21525244, 24917561, 27066478]; TRAPPC10 (CORUM) [PMID 21525244]; TRAPPC11 (IntAct/CORUM) [PMID 14681455, 21525244, 24917561, 27066478]; TRAPPC12 (IntAct/CORUM) [PMID 14681455, 21525244, 24917561, 27066478]; TRAPPC2 (IntAct/CORUM) [PMID 14681455, 21525244, 24917561, 27066478]; TRAPPC2B (IntAct) [PMID 14681455, 24917561, 27066478]; TRAPPC2L (IntAct/CORUM) [PMID 14681455, 21525244, 24917561, 27066478]; TRAPPC3 (IntAct/CORUM) [PMID 14681455, 21525244, 24917561, 27066478]; TRAPPC3L (CORUM) [PMID 21525244]; TRAPPC4 (IntAct/CORUM) [PMID 14681455, 21525244, 24917561, 27066478]; TRAPPC5 (IntAct/CORUM) [PMID 14681455, 21525244, 24917561, 27066478]; TRAPPC6B (CORUM) [PMID 21525244]; TRAPPC8 (IntAct/CORUM) [PMID 14681455, 21525244, 24917561, 27066478]; TRAPPC9 (CORUM) [PMID 21525244].